microRNA set: GO2001240 negative regulation of extrinsic apoptotic signaling pathway in absence of ligand
Species: Mus musculus
Database: miEAA, miRWalk GO mature

microRNAs (8):
mmu-miR-301b-3p mmu-miR-17-5p mmu-miR-425-5p mmu-miR-30e-5p mmu-miR-181a-5p mmu-miR-149-5p mmu-miR-24-3p mmu-miR-340-5p
